Organism: Homo sapiens
Source: Harmonizome dataset Allen Brain Atlas Adult Human Brain Tissue Gene Expression Profiles
Set type: tissue
Association: gene-tissue associations by differential expression of gene across tissues
Measurement: gene expression by microarray

High expression (1240):
FOXD2, TMEM229A, F11, HSD11B1, FBN1, CSAG4, ODAPH, ADA, ANO9, SLC1A7, RPS6KA6, DCANP1, HMGB4, OR13C4, KDR, GIMAP1, TFF3, SRARP, TULP4, UGGT1, MTURN, GIMAP4, LINC02870, SOX14, LINC00261,
KCNS3, ICAM3, TIMMDC1, TMEM132C, GRAP, PHLPP1, ITM2A, SH3D19, ORAI1, BLOC1S3, LILRB3, CYB5R2, C12orf76, LRP2, LOC100270746, BRI3, ZNF705A, MBP, ANGPTL4, CPA3, LHPP, FXYD4, ETS1, TFCP2L1, FUT8,
IPO13, PKD1L2, KCNE5, PIK3C2B, SHISA3, MPC1, TMEM273, EYA4, MCM7, CAVIN2, CAPN13, EGLN3, PPP2R5A, PROSER2, CREB5, MFAP3L, KLF3, GIMAP7, MGME1, NOSTRIN, TP53TG1, QDPR, LOC728819, HTRA1, NFYA,
PTGDR2, NCAPH, MLPH, HHATL, PLAT, LIMCH1, P2RY14, CLDND1, TSEN15, SLC6A12, C1QL1, NKX6-2, SURF2, RTL4, MVP, TRPC5, PLCL1, FOXA2, ARRDC2, CYTH1, TGFB3, KIAA1755, TRAPPC10, SMIM7, CKMT2,
LAMTOR4, PRR18, ZNF271P, RNH1, HHIP, LAMP2, NEK3, TMEM256, SGMS1, AZGP1, DENND5A, NDUFB9, DSP, TINAGL1, NCKAP5, SPART, PTGDS, APOL3, AIF1L, LPAR1, DLG1, FRMD5, MMACHC, GOLGA7, MYOT,
LOC728533, INTS9, OPALIN, GPRC5B, PPIF, KIF5B, PIP4K2A, EFCAB11, ZCCHC24, RFXANK, GNLY, UFSP2, ADGRE2, APBB2, JAM3, RHOU, KCNIP1, SAR1B, SQOR, MAP7, TEKTL1, CSAG1, PXK, NDUFV3, TSC22D4,
NKX6-1, SLC44A1, RHBDF1, RREB1, PMP22, RBP7, UTRN, DIP2B, CLEC14A, PTP4A2, PAIP2B, RNASE1, ADGRF5P2, ZNF24, TMCC3, PPP2R3A, NDRG1, THSD4, ERBIN, PLAAT3, CAPN3, GGTLC1, CDH19, OMD, PIGT,
TMEM31, ARAP2, CBX2, FAM225A, DBNDD2, TMEM125, HYAL1, TNFRSF10A, GRIK1, DISC1, PDE8A, GNAI1, RGCC, PRX, KAT2B, ANXA4, LSMEM2, LZTS2, ASPRV1, SEMA3B, ERLN, USP53, PLXNB3, PREX1, CNN2,
NOC3L, SLC48A1, MKI67, DYNC1LI2, MEGF10, UQCRQ, NAT1, FAXDC2, BDH2, TLCD5, COL4A5, SHTN1, SLC24A1, EFCAB14, CPS1, LIPE, TDRD10, MYO6, MAN2A1, IQGAP1, HARBI1, ANAPC5, ZNF146, TTC32, ANP32B,
SERF2, CRIPTO, PKP4, AGFG1, ATG4C, VRK2, TNFRSF21, XPC, EIF1, FBXO7, NAMPT, TMEM165, CST5, PDE4B, CLDND2, ERBB3, SELENOP, EFHD1, BCAS1, BST2, FABP1, RHOG, PRKCQ, QTRT2, CPQ,
TMEM98, GPR62, C1orf122, NEO1, HAPLN2, PLPP2, TMEM213, LANCL1, CA2, AAMDC, ENOPH1, PIR, BEST1, IFIT2, TARP, NMNAT1, MITF, GPC6, LRRC32, CNDP1, DKFZP434A062, PARP1, PPFIBP2, CCDC88A, CEP104,
ASCC2, RNASE2CP, TCF12, C1orf198, ATP10A, C1orf54, MOCS1, NUDCD2, ARSI, KCNJ10, SH3PXD2A, BOLA2, MATN1-AS1, SLC5A6, BAMBI, ENPP4, MAP4K4, FMO5, SYNJ2, TTN, IGSF11, LACTB2, SLC12A2, C10orf90, TNS2,
USP31, CPM, TTLL7, TMEM87A, TMEM139, TJAP1, KRT13, ADAMTS4, CCDC150, OTC, LITAF, VAMP3, RHBDL2, SAP30, RGS5, LCN6, SLC11A2, ARHGAP21, TBC1D2, LRRC8D, KCNQ1DN, FRYL, RYBP, LINC01260, SNHG32,
MGC16025, DYNC1I2, WIPF1, S100A1, TMEM258, CDC14B, MUSTN1, ALDH3B1, MAP4K5, CD9, FGFR2, CCDC167, CPD, AGA, NOBOX, ABHD17B, LOC100131170, SYNGR2, AMD1, SFT2D1, RCBTB1, CHRNA2, AMOTL2, RRP8, LIPA,
SWI5, COL9A2, FAM225B, ADGRF5, C21orf91, IFITM3, LOH12CR2, SLC25A13, PSEN1, SRD5A3, ST3GAL4, GASK1B, PLCE1, OLIG1, CDH20, PCSK6, RFC1, TEKT4P2, NDUFAF3, TALDO1, HSPA12B, SP110, INTS13, LINC00320, STK39,
EFS, LDLRAD4, KNOP1, ATP5ME, CSRP1, TAPT1-AS1, ABHD5, JPX, SLC31A2, STXBP6, ACSL1, IP6K3, GREM2, TMEM144, MTMR10, OMA1, RBPJ, EEIG1, CD22, CLCA4, TJP1, SLC12A7, DMRT2, ZFYVE16, MAL,
GALNT8, CTNNA1, ANKRD40, PECAM1, STAG3, ACTMAP, PCK1, IFIH1, TMEM59, DMBX1, FTH1P20, NET1, LRP6, KIF1C, CILK1, CPLX3, CRYAB, SGK2, STAMBP, LPXN, LOC440181, TMEM215, GLIPR2, FAM107B, STMN4,
APIP, MIEN1, DOCK5, SPRR4, ABTB2, NDUFB7, KCTD18, PRDM7, EFNA1, LOC401913, C18orf54, DSCAML1, FOLH1, SHB, MTRR, PHF10, UQCR11, SNX6, LCA5, GBE1, RFTN2, GSDME, CTNS, ACSS1, HIGD1B,
RAB9A, FTL, GIMAP5, SIM1, BTBD16, CHST3, LAMA2, SALL1, RNASEH2C, SGK3, P2RX7, COL9A3, TEKT4, PPP1R14A, CA14, IL15RA, IFITM1, LDB3, VLDLR, HSD17B3, PNPT1, CRB2, SLAIN1, IKZF2, MKRN3,
SVIP, ARHGEF10, MINDY1, TMEM79, CALCOCO2, POLR3D, SPP1, RGL3, MID1IP1, PTCHD4, DTD2, CCNB3, AP3B1, GNG11, ST6GALNAC1, SLCO3A1, DOCK1, SCRG1, SPATA6, APOM, LOX, GPC5, CCDC121, APOD, ANKRD31,
CMTM5, CAV1, SEMA4D, RNF130, RAB9BP1, PRKCQ-AS1, FMO1, PHLDB1, REST, TMEM235, MOG, VASH2, COX5B, TMC7, CTTNBP2, GCA, OR1D5, SFR1, FAM221A, FMO4, SLC6A6, SLC9A9, GLDN, MB, KIF13B,
TGM2, CHST6, LAYN, CHRAC1, S100B, ENDOD1, TP53INP2, ERMP1, PDE1C, RNF13, COX4I2, CNTN2, DNAJC1, ASPA, WDR12, CHST14, PLD1, CCNE2, RNF181, ASIC4, GPSM2, TMTC4, CCP110, GCGR, UFL1,
SOX2-OT, RPL38, TRIM59, PLEKHG3, BACE1, SP3, WFDC3, SLCO1A2, HIP1, PAQR8, EPAS1, HBD, FGFBP2, EP400P1, SLC5A11, SLC45A3, ZKSCAN1, UAP1L1, FXYD3, AMER2, MMS22L, OR8B8, CPOX, ANGPT2, TMEM140,
ERICH4, REEP3, SNX29, ZBED3, DMRTC2, MYO1D, HRCT1, CHADL, TCFL5, CBR1, MED11, HEG1, ADIPOR2, RPLP2, RPL23A, EEPD1, NEMP2, PCDHB1, ICAM2, ARHGEF1, RETSAT, KRTAP20-1, SLC35D2, PODXL, YIF1B,
SDS, RASSF2, FICD, SH3TC2, CARD14, CAVIN1, RHNO1, WNK1, TRAPPC3L, DPEP2, ADGRE5, DYNC1I2P1, DNAH9, TRPV3, PLIN4, SYPL1, CD300C, KLF3-AS1, ZNF565, VGLL3, FANCI, CYSLTR1, HSPA2, TRPM6, FKRP,
RABEP1, NDE1, KCNE4, ATP10B, BNIP3L, TBC1D12, PTMA, FERMT1, CPPED1, FAM194C, ZEB2, PRR5L, PXDC1, SDC4, CNKSR3, UACA, EMCN, HPN, CCDC50, ITCH, WWC3, MOSPD2, FAM25C, PRRG1, DEPDC7,
SCAMP2, LPO, PLEKHH1, ABCA8, ENPP2, SLC39A11, VWF, KLHL4, TBC1D15, IL1R1, DMBT1, GAB1, TMC6, ARHGAP23, MOB3B, TCEA1, USP6NL, BBIP1, MYO1E, CENPQ, SASH1, EVI2A, EMC2, RAB7B, CTNNA3,
PCP4L1, SERINC5, TAX1BP3, SHKBP1, BHLHE41, CDC14C, SILC1, TNFAIP6, DOCK10, NID2, ZNF705D, ERMN, KANK3, PCLAF, ABCG2, CNTNAP4, HVCN1, RTP4, GPM6B, CLEC3B, HSD17B4, RTF2, SLC2A1, FOLH1B, TNFRSF10B,
ETFB, TSPAN15, SLC6A10PB, SLC35E3, LOC100268168, PDE6B, CFAP144P1, OLIG2, ARMH3, GJB1, GEMIN8, C20orf173, NME8, DNM2, ITGA6, VCF2, BKGD, KLHL7, GIMAP8, TYMS, GHRL, RNF125, LOC392196, MGAT5, CEP85,
DAD1, SHC4, VAV3, TMEM63A, PACC1, ADAMTS1, TWF1, ZNF664, CASP10, RHOA, OTUD1, SMOC1, RAD51B, CYP27A1, IFITM2, GALNT15, PSRC1, SELENOF, TRIM63, CCDC77, ALDOB, VEZF1, ANXA5, OARD1, TMEM35B,
ACP5, ICOSLG, ANKIB1, FOXF1, FEZ1, GXYLT2, POGK, MAPRE1, ITGA1, TMTC2, TBX15, SIPA1, FAAP24, GLUL, ELF1, GPIHBP1, RECQL5, CDK6, MGC16275, ACSL5, NPC1, CDC42EP1, FOXL2, CLIC4, VCX3A,
C22orf46P, SNX24, FOXN4, SNHG5, UBE2G1, THAP10, MRPL19, MTFR1, GALNT6, PCOLCE2, ACVRL1, FAM120C, PSTPIP1, PTPRH, GUCY1A1, NOTCH3, SETD9, FNTB, USH1C, PIGM, LRRC1, H2AC17, TPRX1, KLK6, ABL1,
CENPN, TIPARP, ASAH2, CDKN1C, IFI16, POLR2G, TMBIM4, DUX4L3, VSTM5, COMT, ZNF396, SYNE3, PACS2, PLGRKT, MYLK, THBS2, PLA2G5, HLA-C, GALC, TCP11L2, NUDT16, MBOAT1, TMEM171, PDCL3, PIEZO2,
ALG8, OR4F21, SH3TC1, CPSF2, SEPTIN4, SLC6A1, MOBP, RTKN, TM4SF18, FMNL2, NPC2, NCAM1, CNDP2, SEC22C, QKI, VAMP8, FANCB, SAMD8, SMARCC1, SIRT2, CYBC1, ANP32BP1, S1PR5, GALNT14, GZMH,
LMTK1, COL16A1, RBM20, CMC2, FLT1, CLIP4, GBP5, SEPTIN2, FIRRE, DAZAP2, SPOPL, APOLD1, NUTM2E, POM121C, C9orf85, ZCWPW1, C11orf65, FLI1, STX2, SERTAD4-AS1, CNP, ENPP6, CERS2, CCND1, ETFDH,
LAP3, BAZ1A, MCM9, CD82, SULT1C2, UGT8, PLIN3, CHKA, MICALL1, ANLN, RASGRP3, H2AJ, POC1B, LRRC63, C1GALT1, MAG, CCL19, FIS1, NDUFA2, MRPS18B, CLMN, BBX, LRRC8C, TIE1, AHSA2P,
ZDHHC20, GAB2, PLIN2, TCF15, CDK19, GJC2, FABP4, PLEKHF1, HMSD, SUCLG2, NINJ2, BCL2L12, TP53TG5, PLAU, IGF2BP1, MYBPH, NIPAL4, BLOC1S1, SELE, NUDT13, NCAPD2, GGACT, GGT2P, IRAG1-AS1, TMEM204,
HIP1R, GCLC, SCD, SNX18, BATF, SH3GL3, LARP6, SNAP23, HYPK, TNFSF10, IL23A, CHMP2B, PPP1R3B, FAM149B1, ISG20, KLHL32, CFI, SORT1, PGM3, LOC645195, IL26, NPR3, ASRGL1, LOC441454, MAGT1,
RBPJP6, GPBP1L1, SECISBP2L, NDNF, ITGB1, CSAG3, CCN5, ANKRD34C, CYP27C1, GMFG, MS4A15, DENND11, CARF, NT5DC1, HMOX1, BST1, LHFPL3, ELOVL5, PPIC, EMG1, JPT2, SEPTIN10, EFCAB3, LOC646890, LINC01554,
HLA-F, CKLF, PLP1, UBA52, THSD7A, CPS1-IT1, RHBDD1, GJB7, CRYL1, NMI, LZIC, AMPD3, CLDN11, HADHB, LTB, PLEKHG1, FAM151A, ZNF488, GABRR1, ZDHHC9, PRDX4, PTPDC1, TYMSOS, WASHC5, HEPH,
PLA2G4C, PAQR6, F2RL3, AASS, MYH15, PICALM, GLIPR1L2, RAI14, CYSLTR2, RNF141, CTSV, SOD3, HORMAD1, LMNA, KPRP, OMG, ZNF684, ACTL6A, CAT, FMC1, CLDN5, MLYCD, DCAF4L2, CD99P1, KDSR,
MYO9B, BCDIN3D, AGPAT4, EQTN, ADAMTSL5, ERLIN2, TTLL4, CARD6, PMP2, SLCO2B1, CARNS1, EMILIN2, TRAM2-AS1, MRPS25, ARID5A, ERI2, FBXO32, VAMP5, EMP2, ACYP2, TOM1L2, CATSPERT, SLF2, LRRCC1, GLTP,
TLR6, NHLRC3, PDCD4-AS1, FA2H, ESF1, FGR, TLL2, KCNH8, ITIH2, PRMT6, CDK5RAP2, OTUD7B, POMGNT1, XAF1, ITGA2, CNMD, KCNJ2, LYAR, FGF4, AKT1S1, CDIPTOSP, RDH12, PSMB9, RPS28, EDIL3,
TMBIM1, COMP, RPL23AP82, LRMDA, PLEKHB1, AGPAT4-IT1, DTX2, SPATA9, RBMS2, MBNL2, NPCDR1, CFB, SMAD6, DIMT1, ATG3, MYORG, MTMR2, LRIG3, FGA, TP53I13, CFH, HEPACAM, UBL3, CDK18, NENF,
GSDMD, NDUFS7, RHOBTB3, KIF6, CTTN, DPF2, RIPK4, TK2, USP40, FOXC1, SLC16A1, RELL1, LGR5, CFL2, DLC1, HSPA1L, TMEM88, YES1, BAG1, TTYH2, PSMB8, ACACB, HDHD2, ZMIZ1, FAM222A,
CDH6, TF, NPHP3, SLC9B1P1, NKX2-2, TRIP6, ADCY4, MYO1A, GATA3, DICER1-AS1, A2M, HAUS6, TMED7, SLC38A3, RCSD1, OR2Y1, AFF1, ARLN, PTPN13, SNX22, ARHGEF37, ITGB1BP2, RP1L1, FLNC, G6PC1,
RHOB, IGFBP7, CCNY, FOXF2, TCN2, GGT8P, PEX12, CCL14, TSPAN8, PEX7, SUN2, SLC34A1, MRAP, FRMD4B, TST, WWP2, P2RY2, FAM30A, MAGEA10, FOXO4, ARHGAP17, PHF19, PEX1, CASP4, A1BG,
LGALS2, ARID5B, PSD4, ZNF326, TMX1, IFI27, RDX, RAMP3, IFRD1, OCLN, NUP62CL, MLKL, SLC19A1, GPR146, CRTAP, ZNF672, ZBTB5, SLC12A9, LOC401480, CLN5, PARP9, BCAR3, IFNGR1, MARCKSL1, FAM95B1,
RERGL, KATNIP, GATA2, MR1, PDK4, BMP2, SHROOM4, NR2F2, FN1, BBS2, BRCA1, FKBP6, ZC3H10, ARHGAP22, TPPP2, ROM1, DOCK6, MYH9, HMGB2, C1QTNF6, ACSS3, MAT2A, H2AX, ATL3, POGLUT2,
GATM, ITIH5, LACC1, PEDS1, MAGEA5P, PLA1A, SCAMP1-AS1, LOC729305, PTPN11, CENPBD1P, ITPRID1, IL3RA, KIF19, BCL6B, ERAP2

Low expression (370):
SPATA6L GOLM1 TRIM32 DIAPH1 ODF2L ZNF773 PPP1R13B SMARCA1 PTGR1 TMEM106C ANKDD1A PRKAG2 EXOSC7 NETO2 LOC729603 SPRYD3 MTERF2 ZNF233 RIMS1 DOC2A BMAL2 MISO1 ATF2 RPH3A CHMP3
TRIM11 NDUFAF6 MCM4 GPC1 SLC9A7 HNRNPA0 USP15 RASA4CP PHTF1 ZDBF2 CTXN2 WDR5 TINCR FXYD6 FAM117B TOP6BL USP9Y ZBED8L PALS2 USP22 ZNF674 CNST RGS17 NEDD4L CDYL2
EIF4E3 ALMS1P1 HS3ST4 USP27X MRPS10 TLL1 INPP4B GGH C17orf107 POLB ARMCX5 SPINT2 DGCR5 GRIPAP1 WDR54 RASGEF1A GOLGA2P3Y CCDC32 MOCS3 CADM3 NANS GCHFR COLQ ATG7 DPY19L2P2
CENPT HDIP1 OPRK1 FBXO33 ZNF804A PCDHB17P ADD2 THRA GOLGA8CP UBE2B LYSMD3 WDR82 NUDT17 INPP4A DOP1B LOC401127 FABP7 GTF2E2 MAL2 STIM1 LINC03124 SESN1 CRCP FUBP1 STK38L
PDE4DIP CALB1 RSPO3 GK FSTL5 RASA2 RBFOX1 PPHLN1 DMTN TWF2 MAPK9 RAB11FIP1 ST3GAL2 SLC27A2 PGA3 NIPSNAP3B TMEM65 FOXH1 LRRC74BNL ZNF441 TCF25 PARP11 STEAP2 PPP1R9A FBXO11
SDHAF4 TSPYL2 SLC37A1 CCDC110 GPLD1 RASGRP1 EEF1A2 TRERF1 RAB12 RAB3D DPY19L2 VPS13A SRSF12 ADM5 NMNAT2 B4GALNT1 VWCE ATXN7L3B HMCES SPRYD7 PHYHIP TSPYL4 NPIPA3 FAM220A RFC3
CKAP4 CSNK1G2 TOR1B PRR19 TSPYL1 NELL2 CAMTA2 PURG WDR19 AVL9 ZNF223 L1CAM ZNF74 OLA1 GPD2 PCDHA3 KAT7 OLFM3 UGCG PHLPP2 NPDC1 CLVS1 CDKN3 ARL2BP TSTD1
HBZ SLC35E1 TTC33 ANAPC7 P4HTM NOL10 SYT12 ANKRD20A8P JPT1 ICE1 SIMC1 KDM8 PPME1 TRAPPC6B COX11 STAG3L4 LRRC37A3 EMC9 TOP3A FBXL2 CDK9 DUSP8 LCLAT1 FKBP11 PCMT1
ANKRD36BP2 PYGB GALNT17 DAPK1 YWHAZ SLC25A41 HEXB ABL2 YAF2 ENTREP2 CEP70 PTOV1 LOC643630 RASSF7 SLC22A17 SPTBN2 ZNF777 PIP5K1B CDC37 HCRTR1 RGMB NR2F6 PTPA ZNF79 ABCA11P
PAK1 TCEAL2 KRAS MZT1 SAP130 KLF8 LOC494141 DPP6 PIP4K2B PFKP CASD1 SUSD4 GTF2A1 RPUSD1 ZNF280A NUFIP1 WIPF3 RAB9B ATL2 LANCL2 GFPT1 FKBP8 SOSTDC1 ZMYM3 STX1A
CAMSAP3 NHLRC4 ZNF540 PDS5B AMER3 ARVCF HDX PCLO JPH3 MCF2L2 FBXO17 IQUB ZNF549 HGSNAT CLIP1 PVT1 ATP8B2 KIAA1586 MRAP2 PRDM12 SSB SLC9A6 SEMA4F GPR68 CHGB
CARM1 RUNX1T1 RNF31 SLC37A3 RPP14 PRY2 CYP4X1 RIOX1 OCM2 CUL1 LOC100131826 JAK2 PRPF40B GK3 GPRASP3 MTFMT COQ3 XK CIBAR1 ADCYAP1 STRN3 DMRTC1 LYSMD2 CAPRIN2 CDRT4
H4C4 TMEM120B PCDHA9 PANX1 ITFG1 ZBTB45 CDH3 BAG4 NPIPA5 CFAP184 CLTB OPRM1 CCDC34 ISY1 TTC3 MICAL1 LYSMD1 FEM1B GOLGA8A RNFT1 GOLGA6L9 SLC43A2 NPTX1 ACTA1 SMCR8
GDI1 ARMCX1 TMEM248 RNF168 PLEKHA5 MARCHF6 NAB2 NUDT10 NNAT RBM15B UNC13A CDCA7 ABHD10 SEPHS1P1 ACTR3BP2 DNAJC7 PDCD5 PRCC WDR17 C1QL3 SEZ6L STMN3 LHFPL4 GABRG2 MGAT4A
HECTD4 SSBP4 AP4B1 COA8 QPCTL SMYD3 TMEM74 SCGB3A1 LOC729732 FAM86DP GSTM4 CCDC24 CCNC CNOT7 ANKRD20A11P RAB11FIP2 REPS1 KBTBD12 PSPC1 JAG2

Set: red nucleus, left
